eya1
Homo sapiens, Harmonizome dataset GeneRIF Biological Term Annotations

EYA transcriptional coactivator and phosphatase 1. This gene encodes a member of the eyes absent (EYA) family of proteins. The encoded protein may play a role in the developing kidney, branchial arches, eye, and ear. Mutations of this gene have been associated with branchiootorenal dysplasia syndrome, branchiootic syndrome, and sporadic cases of congenital cataracts and ocular anterior segment anomalies. A similar protein in mice can act as a transcriptional activator. Alternatively spliced transcript variants have been identified for this gene. [provided by RefSeq, Dec 2013] (NCBI Entrez Gene Database, 2138)

Set type: biological term
Association: gene-biological term associations from literature-supported statements describing functions of genes
Measurement: association by literature curation

Genes (9):
- ANAPC1 (anaphase promoting complex subunit 1)
- EYA1 (EYA transcriptional coactivator and phosphatase 1)
- HNF1B (HNF1 homeobox B)
- RBCK1 (RANBP2-type and C3HC4-type zinc finger containing 1)
- SIX5 (SIX homeobox 5)
- SHARPIN (SHANK associated RH domain interactor)
- COL2A1 (collagen type II alpha 1 chain)
- SIX1 (SIX homeobox 1)
- MIR562 (microRNA 562)
